Organism: Homo sapiens
Source: Harmonizome dataset Pathway Commons Protein-Protein Interactions
Set type: interacting protein
Association: protein-protein associations from low-throughput or high-throughput protein-protein interaction data
Measurement: association by data aggregation

Genes (44):
- ACP2 (acid phosphatase 2, lysosomal)
- ADNP (activity dependent neuroprotector homeobox)
- ADNP2 (ADNP homeobox 2)
- AGL (amylo-alpha-1,6-glucosidase and 4-alpha-glucanotransferase)
- APP (amyloid beta precursor protein)
- BARD1 (BRCA1 associated RING domain 1)
- C2orf69 (chromosome 2 open reading frame 69)
- CBX1 (chromobox 1)
- CBX3 (chromobox 3)
- CBX5 (chromobox 5)
- CCDC148 (coiled-coil domain containing 148)
- CHAF1A (chromatin assembly factor 1 subunit A)
- CHAF1B (chromatin assembly factor 1 subunit B)
- CHAMP1 (chromosome alignment maintaining phosphoprotein 1)
- CHD3 (chromodomain helicase DNA binding protein 3)
- CHD4 (chromodomain helicase DNA binding protein 4)
- DTNA (dystrobrevin alpha)
- EIF5B (eukaryotic translation initiation factor 5B)
- FAT1 (FAT atypical cadherin 1)
- FMN1 (formin 1)
- FPGT (fucose-1-phosphate guanylyltransferase)
- H2AC4 (H2A clustered histone 4)
- H2AC7 (H2A clustered histone 7)
- H2AZ2 (H2A.Z variant histone 2)
- H2BC3 (H2B clustered histone 3)
- H2BC7 (H2B clustered histone 7)
- H3-4 (H3.4 histone, cluster member)
- H4C6 (H4 clustered histone 6)
- HNF4A (hepatocyte nuclear factor 4 alpha)
- INTS1 (integrator complex subunit 1)
- KPNA3 (karyopherin subunit alpha 3)
- KPNA4 (karyopherin subunit alpha 4)
- NINL (ninein like)
- NTS (neurotensin)
- POGZ (pogo transposable element derived with ZNF domain)
- PRKACA (protein kinase cAMP-activated catalytic subunit alpha)
- SIRT7 (sirtuin 7)
- SMARCA4 (SWI/SNF related BAF chromatin remodeling complex subunit ATPase 4)
- SSH1 (slingshot protein phosphatase 1)
- TRIM28 (tripartite motif containing 28)
- TUT4 (terminal uridylyl transferase 4)
- UBC (ubiquitin C)
- XRCC6 (X-ray repair cross complementing 6)
- ZBED4 (zinc finger BED-type containing 4)

Gene list: NLN
neurolysin (metallopeptidase M3 family). This gene encodes a member of the metallopeptidase M3 protein family that cleaves neurotensin at the Pro10-Tyr11 bond, leading to the formation of neurotensin(1-10) and neurotensin(11-13). The encoded protein is likely involved in the termination of the neurotensinergic signal in the central nervous system and in the gastrointestinal tract.[provided by RefSeq, Jun 2010] (NCBI Entrez Gene Database, 57486)
Link: http://www.ncbi.nlm.nih.gov/gene/57486
